Organism: Mus musculus (genes given as human orthologs)
Source: Harmonizome dataset MPO Gene-Phenotype Associations
Set type: phenotype
Association: gene-phenotype associations from phenotyping studies of knockout mice
Measurement: association by various assays depending on phenotype

Genes (33):
OPA1, HES7, ROR2, MSGN1, VCL, NCKAP1, RERE, APH1A, WNT5A, ALDH1A2, MESP1, NOG, DLL3, MED12, LFNG, HAND2, PRKAR1A, SSBP3, RDH10, VANGL2, ZEB2, FURIN, SHH, NOTCH1, FOXO1,
AIFM1, STK11, FOXA2, HIRA, FGFR1, HUWE1, POFUT1, LRP6

Gene list: abnormal somite size
atypical size of any of mesodermal clusters that are arranged segmentally along the anterior posterior axis of an embryo (Mammalian Phenotype Ontology, MP_0005222)
Link: http://www.informatics.jax.org/searches/Phat.cgi?id=MP:0005222
